vascular endothelial growth factor receptor signaling pathway
Homo sapiens, Harmonizome dataset GO Biological Process Annotations 2015

Any series of molecular signals initiated by the binding of an extracellular ligand to a vascular endothelial growth factor receptor (VEGFR) located on the surface of the receiving cell, and ending with regulation of a downstream cellular process, e.g. transcription. (Gene Ontology, GO_0048010)

Link: http://amigo.geneontology.org/amigo/term/GO:0048010
Set type: biological process

Genes (105):
BRK1 MAPKAP1 RAC1 VEGFC RASA1 PTK2 VAV3 CYBA NRP1 PIK3R2 MAP2K1 FOXC1 SPHK1 PIK3CA PAK3 PIK3R1 ROCK2 SULF1 PRKD2 DOCK1 SHB MAPK13 VEGFB PAK1 CCL2
KRAS MAP2K2 CTNNA1 VAV1 NCF4 NOS3 FYN MTOR RICTOR CRK MAPK12 AKT1 ELMO2 ABI1 ITGB3 CYFIP2 ITPR2 NRP2 FLT4 RAF1 PRKCZ ITPR1 PRKD1 MAPK3 ITPR3
NCKAP1 SHC2 NRAS CTNND1 JUP NCK1 PRKCB PDPK1 BAIAP2 CDH5 CDK1 RHOA ACTB CDC42 SH2D2A CAV1 HSP90AA1 VEGFD NCK2 AXL MLST8 PTK2B MAPK14 FOXC2 YWHAB
PRKCA PRKCD BMPR2 PLCG1 PXN ROCK1 DAB2IP MAPK1 MAPK11 PDCD6 ACTG1 FLT1 KDR HRAS SRC ELMO1 ITGAV VEGFA MAPKAPK3 MAPKAPK2 PAK2 VAV2 BCAR1 WASF2 CYBB
PGF PIK3CB NCF2 HSPB1 NCF1
